# microcephalic osteodysplastic primordial dwarfism types I and III

Organism: Homo sapiens
Source: GenCC gene-disease validity submissions

Genes (1):
- RNU4ATAC (RNA, U4atac small nuclear): supportive (autosomal recessive, Orphanet) PMID:21815888 PMID:23794361

Identifier: MONDO:0016994
